Organism: Xenopus laevis
Source: Gene Ontology annotations
Aspect: molecular function
Evidence codes: IEA electronic annotation

Genes annotated directly (3):
- slc13a2.L (solute carrier family 13 member 2L homeolog): enables, IEA
- slc25a10.L (solute carrier family 25 member 10 L homeolog): enables, IEA
- slc13a2.S (solute carrier family 13 member 2 S homeolog): enables, IEA

Further genes annotated to more specific terms (16):
grik2.S, grin1.L, grin1.S, grin2a.L, grin2a.S, grin2b.L, grin2b.S, grin2c.L, slc17a7.S, slc19a1.L, slc25a11.L, slc25a11.S, slc25a22.S, slc25a22l.L, slc25a22l.S, slc46a1.L

GO term: dicarboxylic acid transmembrane transporter activity
Enables the transfer of dicarboxylic acids from one side of a membrane to the other. A dicarboxylic acid is an organic acid with two COOH groups.
Identifier: GO:0005310
Parent terms: is a carboxylic acid transmembrane transporter activity
Child terms with annotated genes: glutamate-gated receptor activity (8); L-glutamate transmembrane transporter activity (4); folic acid transmembrane transporter activity (1); alpha-ketoglutarate transmembrane transporter activity (2); methotrexate transmembrane transporter activity (2); C4-dicarboxylate transmembrane transporter activity (2)
